Regulator (lncRNA or gene): CASC9 (cancer susceptibility 9)
Species: Homo sapiens
Database: LncTarD

Positively regulated targets (9):
- ABCB1 (ATP binding cassette subfamily B member 1): Gastric cancer, chemoresistance(+); PMID 28146436
- ADAM9 (ADAM metallopeptidase domain 9): Papillary thyroid carcinoma, ceRNA(miR-488-3p), cell proliferation(+);cell migration(+);cell invasion(+);tumorigenesis(+);; PMID 31943867
- AKT1 (AKT serine/threonine kinase 1): Oral squamous cell carcinoma, cell proliferation(+);apoptosis process(-);cancer progression(+);AKT/mTOR signaling pathway(+); PMID 30674868
- APOBEC3G (apolipoprotein B mRNA editing enzyme catalytic subunit 3G): Pituitary cancer, ceRNA(miR-590-3p), glycolysis(+); PMID 32909148
- BMI1 (BMI1 proto-oncogene, polycomb ring finger): Gastric cancer, histone modification, apoptosis process(-);tumor growth(+); PMID 31642035
- CHEK1 (checkpoint kinase 1): Breast cancer, ceRNA(miR-195/497), cell proliferation(+);apoptosis process(-); PMID 30816435
- LAMC2 (laminin subunit gamma 2): Esophagus squamous cell carcinoma, histone modification, cell metastasis(+);PI3K/AKT signaling pathway(+); PMID 29511340, 30223861
- LIN7A (lin-7 cell polarity scaffold A): Ovarian cancer, ceRNA(miR-758-3p), cell proliferation(+);cell invasion(+);cell migration(+); PMID 30537154
- STAT3 (signal transducer and activator of transcription 3): Malignant glioma, ceRNA(miR-519d), tumor growth(+);tumorigenesis(+); PMID 30270508

Negatively regulated targets (2):
- miR-424-5p: Hepatocellular carcinoma, cell proliferation(+);cell migration(+);cell invasion(+);apoptosis process(-); Sepsis acute kidney injury, inflammatory response(+);apoptosis process(+); PMID 33346094, 34407684
- PDCD4 (programmed cell death 4): Esophagus squamous cell carcinoma, histone modification, cell growth(+); PMID 28854977

Targets, other relation (3):
- CREBBP (CREB binding lysine acetyltransferase): Esophagus squamous cell carcinoma, interact with protein, cell metastasis(+);PI4K/AKT signaling pathway(+); PMID 29511340, 30223861
- EZH2 (enhancer of zeste 2 polycomb repressive complex 2 subunit): Esophagus squamous cell carcinoma, interact with protein, cell growth(+); PMID 28854977
- HIF1A (hypoxia inducible factor 1 subunit alpha): Nasopharynx carcinoma, protein stability, cell growth(+);glucose metabolic process(+);tumorigenesis(+); PMID 28398871
